aspartate-tRNA(Asn) ligase activity
Sus scrofa, Gene Ontology annotations

Catalysis of the reaction: tRNA(Asx) + L-aspartate + ATP = aspartyl-tRNA(Asx) + diphosphate + AMP.

Identifier: GO:0050560
Synonyms: aspartate-tRNAAsn ligase activity
Parent terms: is a aminoacyl-tRNA ligase activity
Aspect: molecular function
Evidence codes: IEA electronic annotation

Genes annotated directly (1):
- DARS2 (aspartyl-tRNA synthetase 2, mitochondrial): enables, IEA
